Organism: Dictyostelium discoideum
Source: Gene Ontology annotations
Aspect: molecular function
Evidence codes: IBA biological aspect of ancestor

Genes annotated directly (1):
- DDB_G0287079 (hypothetical protein): enables, IBA

GO term: tRNA-2-methylthio-N(6)-dimethylallyladenosine(37) synthase activity
Catalysis of the reaction: N(6)-dimethylallyladenosine(37) in tRNA + [sulfur carrier]-SH + AH2 + 2 S-adenosyl-L-methionine = 2-methylsulfanyl-N(6)-dimethylallyladenosine(37) in tRNA + [sulfur carrier]-H + 5'-deoxyadenosine + L-methionine + A + S-adenosyl-L-homocysteine + 2 H+.
Identifier: GO:0035597
Synonyms: i6A methylthiotransferase activity; N6-isopentenyladenosine methylthiotransferase activity; tRNA-2-methylthio-N(6)-dimethylallyladenosine synthase activity
Parent terms: is a methylthiotransferase activity; is a catalytic activity, acting on a tRNA
